# hsa-miR-561-5p

Organism: Homo sapiens
Source: DIANA-TarBase v9

Targets supported by HITS-CLIP (503):
ABCB10, ABL2, ACAP2, ACTB, ACTL6A, ACTR1B, ACVR2A, ADAM10, ADCY6, AFDN, AGO3, AKAP10, ANGEL1, ANKIB1, APMAP, ARF1, ARF4, ARFGEF2, ARHGAP42, ARHGEF12, ARPC1A, ARPC2, ARSB, ASAH1, ASH1L,
ATAD2B, ATG13, ATG2A, ATP11B, ATP5F1A, ATP6V1A, ATP8B2, AXL, B4GALT3, B4GALT5, BARD1, BCL11B, BCL2L11, BDNF, BICD1, BIRC6, BMI1, BPTF, BRWD1, BTBD7, BTF3L4, C1orf198, C5orf15, C6orf62, CAB39,
CANX, CAPN7, CARMIL1, CBLL1, CCDC93, CCNK, CCNL1, CDC27, CDC42BPB, CDC42SE2, CDH11, CELF1, CEP55, CEP76, CHURC1, CHURC1-FNTB, CISD2, CKAP5, CKMT1B, CLASP2, CLCN3, CMTR2, CNBP, CNOT11, COPB1,
COPS4, CPD, CREB1, CREM, CRKL, CRNKL1, CSNK1A1, CUL4A, CUTA, CXCL5, CYBRD1, CYP1B1, DAG1, DBI, DCBLD2, DCP1A, DCTN1, DCTN2, DCTN4, DDA1, DDAH1, DDB1, DDHD1, DDHD2, DDX21,
DDX3Y, DDX5, DEGS1, DEK, DENND5A, DEPDC1B, DESI2, DHX40, DIAPH1, DIP2B, DLD, DLG1, DLGAP5, DLX1, DOCK4, DORIP1, DR1, ECPAS, EEA1, EEF2KMT, EFHC1, EFNA5, EI24, ELMOD2, ELP1,
ENSG00000258790, ENSG00000264324, ENSG00000266086, ENSG00000283761, ENSG00000285897, ENSG00000285953, ENSG00000286235, ENSG00000289027, ENTPD7, EPG5, EPN1, EPRS1, ERCC6L2, ESRRA, ESYT2, ETNK1, ETS1, ETV6, EVC, EXO5, EXOC4, EXTL3, FAABTP, FAM120A, FAM169A,
FAM219A, FARSB, FBXL13, FBXO38, FCHSD2, FEM1C, FGD4, FGFR1OP2, FKBP10, FKBP15, FMN1, FNBP1L, FOXA1, FOXO1, FOXO3, FRY, FRYL, FUBP1, FUT8, FYCO1, FYN, G3BP1, GALNT1, GALNT12, GALNT3,
GAPVD1, GART, GATAD2B, GCN1, GJD2, GLI3, GNG12, GPATCH1, GPR107, GPSM2, GRAMD1B, GREB1, GSK3B, GUF1, HACD2, HBP1, HDGFL3, HEATR1, HEATR3, HEATR6, HELQ, HERC4, HEXB, HIPK1, HMBS,
HNRNPR, HOXB3, HS3ST3B1, IFIT1, INPPL1, IQCJ-SCHIP1, ITFG1, ITGAE, ITPR1, ITSN1, JUND, KDM5A, KDM6A, KIAA1217, KICS2, KIF23, KLHL5, KNL1, KRIT1, KTN1, LARP1, LATS2, LCMT2, LRFN1, LRRC8B,
LSM14A, MAD2L1BP, MAN2A1, MAP4, MAP4K3, MARCHF6, MARK2, MAST4, MBNL3, MCM8, MCU, MDH2, MED12, MEN1, METTL9, MGA, MGAT4B, MIDEAS, MIMS2, MLLT10, MMS22L, MNAT1, MPC1, MRPL16, MRS2,
MTREX, MYO5C, MYOF, NAA25, NADK2, NAV2, NCAPD3, NCAPG, NCOA1, NCOA2, NCOA3, NET1, NFIX, NHLRC2, NIF3L1, NPEPPS, NSD3, NSMAF, NSMCE4A, NT5DC1, NUDCD3, NUFIP2, NUP85, OCRL, OGT,
OPA1, OSBPL11, OSBPL8, OTOGL, PAFAH1B1, PAK1, PALLD, PATL1, PBRM1, PCF11, PCNX4, PDCD10, PDIA6, PDS5B, PHB1, PHF20, PHF23, PHLPP1, PHTF2, PI4KB, PIAS1, PICALM, PIK3CA, PIK3CB, PIK3R1,
PIK3R4, PKNOX1, PNN, POFUT1, POLR3F, PPARG, PPFIBP1, PPHLN1, PPIH, PPIL1, PPIL4, PPIP5K2, PPM1G, PPP1CB, PPP1R3C, PPP2R5C, PPP2R5D, PPP3CA, PRDM4, PRDX6, PRIM1, PRKG1, PRPF38B, PRR14L, PRRC2C,
PRXL2C, PSMA6, PSMB1, PSMB4, PSMC2, PSMD6, PSME3IP1, PTAR1, PTEN, PTPN14, PXN, QKI, R3HDM1, RAB14, RAB2B, RAD21, RAD23B, RAN, RAP1A, RASAL2, RBBP4, RBBP7, RBL1, RBM27, RBM6,
RC3H2, RCC2, REV3L, REXO4, RFX3, RHOB, RIC1, RIPK1, RLF, RMI1, RMND5A, RNF19A, RNF43, ROCK2, RPA1, RPAP3, RPS6KA3, RPUSD4, RSBN1L, RUNX2, SBDS, SCD, SCHIP1, SEC23IP, SEMA3F,
SETX, SH3PXD2A, SHCBP1, SKIL, SLC10A3, SLC12A2, SLC25A25, SLC25A30, SLC25A46, SLC30A5, SLC35F6, SLC4A1AP, SLC4A4, SLC4A7, SLC6A6, SLC6A9, SLC71A1, SLF1, SMAP1, SMARCA1, SMARCD1, SMC5, SMCHD1, SMG1, SMG9,
SORBS2, SPAST, SPOPL, SPPL3, SRPK1, SRPX, SRSF1, SRSF2, SRSF8, SSR3, STAG1, STIL, STK3, STRBP, STRN, STT3A, STYX, SUZ12, SYNE1, TANC1, TAOK2, TBC1D15, TBC1D9, TBL1XR1, TEAD1,
TENT5C, THRAP3, TIA1, TIAL1, TIMM9, TLN1, TMCC1, TMED2, TMEM120A, TMEM167B, TMEM242, TMEM87A, TMEM87B, TMPO, TNPO3, TOM1L2, TOP2A, TOP2B, TP53INP1, TP63, TRAF5, TRAK2, TRAPPC10, TRIM32, TRIM33,
TRIM37, TRIM8, TSC22D2, TSKU, TSTD2, TTC27, TTC3, TTC33, TULP4, TXN, U2SURP, UBA1, UBE2D4, UBE2E2, UBE2W, UGP2, UNC119, UNC13B, USP32, USP6NL, UVRAG, UXS1, VAPA, VARS2, VIRMA,
WDFY3, WDR19, WDR26, WDR5, WDR7, WDR70, WNK3, WWC3, XPNPEP1, XPO6, YAF2, YIPF5, YTHDF1, YWHAH, YWHAQ, YY1, ZBED6, ZBTB37, ZC3H11A, ZDHHC23, ZFAND5, ZFHX4, ZFYVE16, ZMIZ1, ZMYND11,
ZNF367, ZNF703, ZZEF1

Targets supported by HITS-CLIP, PAR-CLIP (100):
APP, RTRAF, PAF1, RGMB, HNRNPA2B1, NCKAP1, RELCH, CSNK2A1, SMC2, YME1L1, POLR2B, TSR1, MED13, DLG5, SRRM1, SPTBN1, BAZ2A, SEPTIN9, SON, COX10, TBC1D14, EP300, HIPK3, PLXNB2, SH2B3,
SRRT, MSL1, PJA2, MAT2A, YTHDF3, STAT3, KLHDC3, TARS1, ZNF282, GLCCI1, EPC1, NFAT5, HNRNPA0, UBR5, TALDO1, JAK1, XRCC5, DDX24, ARID1A, SLC38A1, WIPF2, KRR1, ABHD2, CCDC88A, SKIC8,
CAND1, PHF8, ZDHHC5, ANKRD17, UCK2, HSPA9, LGR4, UBQLN1, ZIC5, PURA, HECTD1, SMAD2, PLK2, ZMYM2, TENT4A, OGFR, MTR, SF3B2, USP34, FAT1, PPIB, EIF4G2, SET, FANCA, DST,
SRRM2, CHD2, MTDH, JPT1, POLQ, CAPRIN1, MED13L, SYNCRIP, E2F4, APH1A, SLC1A5, FLNB, KIF2C, KIF5B, SDC4, ADAR, CPEB3, IFIH1, HDLBP, UTP15, DYNC1H1, RSF1, RHEB, SMURF2, ADGRV1

Targets supported by PAR-CLIP (689):
AAMP, AATF, ABCA2, ABCC10, ABHD4, ACACA, ACADVL, ACIN1, ACSS2, ADAT2, ADGRL1, ADNP, AEN, AHDC1, AHNAK, AHNAK2, AIRIM, AK3, AKAP12, ALDH9A1, ANAPC13, ANAPC7, ANKRD33B, ANXA1, AP2A1,
ARHGEF5, ARID3B, ARID4B, ARMC6, ASB3, ASPH, ASXL2, ATG9A, ATOSB, ATP11A, ATP1A1, ATP1B1, ATP2A2, ATP6AP1, ATP6V0B, ATR, ATXN1L, ATXN7L3, AUTS2, AZI2, AZIN1, B4GALNT1, B4GALT1, BAG3, BAG6,
BAMBI, BAX, BAZ2B, BBX, BCAT1, BCL11A, BCL2L13, BCL9, BFAR, BIRC3, BLTP1, BLTP2, BLTP3A, BMS1, BOP1, BRD2, BRD4, BUB3, BZW2, C8orf76, CALM2, CALR, CALU, CAMK1D, CAMKK2,
CAPN2, CAST, CAVIN1, CBFB, CBX2, CBX3, CBX4, CCDC102A, CCDC6, CCND1, CCP110, CCT6A, CCT7, CD151, CDC37L1, CDC40, CDC42EP1, CDCP1, CDK12, CDK6, CDK9, CDKN1A, CDT1, CDV3, CEMIP2,
CENPF, CEP350, CERS2, CHCHD3, CHD4, CHEK2, CHERP, CHMP2B, CHRNA7, CIT, CLDN16, CLDN4, CLDND1, CLINT1, CLPB, CLTA, CMBL, CNOT1, CNOT3, CNOT8, COG8, COMMD2, COX16, CPEB4, CPSF7,
CRACDL, CRAMP1, CRTC3, CSNK2A3, CTNNA1, CTTN, CUX1, CXCL8, CYB561A3, CYTH2, DBR1, DCLRE1B, DDRGK1, DDX10, DDX3X, DDX52, DDX6, DENND4B, DENND5B, DENND6A, DHTKD1, DHX15, DHX34, DHX35, DHX8,
DHX9, DIAPH2, DIDO1, DIPK1A, DKC1, DKK1, DNAJB1, DNAJB11, DOCK6, DOT1L, DPH1, DPP8, DUSP4, DYNC1LI2, ECSIT, EDC4, EDEM2, EGR1, EIF1, EIF3A, EIF3E, EIF3K, EIF4A3, EIF4B, EIF4G3,
EIF5A, EIF5AL1, ELOA, ELOF1, EMG1, EML4, ENDOD1, ENO1, ENSG00000241489, ENSG00000284292, EPCAM, EPHA2, ERBIN, ERI2, ESPL1, ESRP1, ETF1, EYA3, EZR, F2RL1, FAM168A, FAM168B, FAM171A1, FAM234B, FAM91A1,
FARP1, FASN, FBL, FBRS, FBXL18, FBXL6, FBXO8, FBXW2, FGFRL1, FGGY, FHOD1, FKBP6, FKTN, FOS, FOSL2, FOXJ3, FOXK1, FOXN3, FURIN, GADD45A, GAK, GALNT10, GALNT6, GFOD1, GINS1,
GLO1, GNL2, GOLGB1, GPAA1, GPN1, GPR137, GPRC5B, GPS1, GRB2, GRIN2D, GSG1L2, GTF2A1, GTPBP2, GUK1, HDDC2, HDGF, HIF1AN, HIPK2, HIVEP3, HMG20B, HNRNPA1, HNRNPC, HNRNPF, HSP90AB1, HSPA5,
HSPA8, HSPBP1, HUWE1, IER3, IMMT, INPP5K, INTS1, INTU, IQSEC2, IRAK1, IRF2BP2, IRGQ, IST1, ITGA6, ITGB8, ITPR3, JAGN1, JDP2, JMJD1C, JPT2, KARS1, KAT6A, KAT7, KCNC4, KDM2A,
KDM3A, KDM4A, KDM4B, KHDRBS1, KIF20A, KIF4A, KIN, KLC4, KLF13, KLHL21, KLHL22, KLHL28, KMT2A, KMT2D, KMT5A, KPNA2, KPNB1, LAPTM4A, LARP4, LDAF1, LDHB, LENG8, LETM1, LIF, LIN7C,
LLGL2, LOC112694756, LOC128125822, LRP10, LRP8, LRPPRC, LRRC58, LSM11, LTV1, LUC7L, LZTS2, MACF1, MACROH2A1, MAFK, MAML1, MAN2B1, MAP2K3, MAP4K5, MAPK9, MAPKAP1, MARK4, MAST2, MAT2B, MATCAP1, MATR3,
MAZ, MBP, MCM2, MCM4, MCM6, MCRIP2, MDM2, MDM4, MED8, MGAT5, MGST1, MICA, MICAL3, MICB, MIER3, MIIP, MISP, MKI67, MKLN1, MLEC, MLLT1, MLLT6, MMGT1, MNX1, MPHOSPH8,
MPLKIP, MPZL1, MRPL43, MRPS35, MRRF, MSANTD7, MTA2, MTCL1, MTCL2, MTF1, MTMR3, MTSS2, MTX3, MXD1, MXD4, MYC, MYCBP, MYCBP2, MYH10, MYH9, MYL12B, MYO10, MYO19, MYO1D, NAB2,
NAMPT, NAP1L1, NAPRT, NCAPD2, NCAPH, NCS1, NDUFS5, NELFB, NEURL4, NF1, NF2, NFATC3, NFIC, NFYA, NGDN, NGRN, NIBAN2, NIN, NISCH, NKX1-2, NLRX1, NOL11, NOP16, NOP9, NQO2,
NR6A1, NSD2, NSUN4, NTHL1, NUCKS1, NUDC, NUP210, NUP98, OAS2, OCLN, ODF2, OGA, OSBP, PABIR2, PACSIN2, PAK6, PCNA, PCNX1, PCTP, PDCD7, PDGFA, PDRG1, PER1, PHACTR4, PHB2,
PHC3, PHF20L1, PHIP, PHKG2, PHLDB2, PIP5K1A, PITRM1, PLCD3, PLD3, PLEC, PLEKHA3, PLEKHA4, PLK1, PLOD1, PLP2, PNMA1, POC5, POGLUT3, POLA2, POLR1E, POLR3D, PPM1F, PPP1CA, PPP1CC, PPP1R13L,
PPP2R1A, PPP4R3A, PPRC1, PPTC7, PRC1, PRCC, PREB, PRELID3B, PREPL, PRICKLE4, PRKCA, PRKDC, PROSER3, PRP4K, PRPF8, PRR12, PRR14, PRRC2A, PRRC2B, PSMA4, PSMD12, PSME3, PSME4, PTPN11, PTPRK,
PUM1, QARS1, RAB35, RAB3GAP2, RAB5IF, RAB7A, RAC1, RACGAP1, RAD1, RAD9A, RAF1, RAP1GAP2, RAPGEF2, RARA, RASA1, RBBP5, RBM25, RBPJ, RC3H1, RCBTB1, RCC1, RCN2, REEP3, RELT, REPIN1,
RER1, REST, RFX1, RIC8A, RNF169, RNF20, RNF44, RO60, RPL11, RPL27, RPN2, RPSA, RTCB, RTF2, RUSC2, RUVBL1, S100A11, S100A16, SAFB, SAFB2, SAT1, SBF1, SCAMP4, SCAP, SCRIB,
SCRN1, SDC1, SDHC, SEC61A1, SECISBP2L, SERP1, SERPINH1, SETD3, SETD5, SETD7, SF3B3, SFMBT1, SH2B1, SH3GL1, SH3TC2, SLC16A1, SLC25A19, SLC2A1, SLC30A6, SLC37A3, SLC39A14, SLC7A5, SLCO4A1, SLIRP, SLTM,
SMAD5, SMARCC2, SMG8, SMPD1, SMU1, SMUG1, SNIP1, SNRPB, SNX3, SOS1, SPEN, SPINDOC, SPINT2, SPTAN1, SREBF1, SRF, SRP72, SRPRA, SSB, SSH1, STAU1, STIM2, STIP1, STK35, STK40,
STRIP2, SUMF2, SUPT16H, SUPT4H1, SUSD6, SYAP1, SYT7, TADA3, TAGLN2, TASOR2, TBC1D5, TCERG1, TCF3, TCP1, TES, TEX2, TFG, TFRC, TGFB2, TGIF1, THOC6, TIMM17A, TJAP1, TJP1, TKT,
TLCD1, TM9SF2, TMA16, TMCO6, TMED10, TMEM170A, TMEM179B, TNFRSF10B, TNPO2, TNRC18, TNRC6A, TNRC6B, TOMM40L, TOMM5, TONSL, TOP1, TPX2, TRAF3, TRAM2, TRDN, TRIB3, TRIM28, TRRAP, TSC22D1, TSLIG3A,
TSLIG3C, TSPAN10, TSPAN14, TSPAN17, TUBB6, TWNK, UBAP2L, UBB, UBE2O, UBE2V2, UBE2Z, UBN1, UBR4, UBTF, UBXN4, UPF2, UQCRC2, URGCP, USF3, USP19, USP24, UTP20, UTP3, VAMP2, VANGL1,
VAPB, VCL, VCP, VPS13B, VPS33B, VPS37B, WDR1, WDR13, WDR55, WDR74, WIZ, XRCC6, YIPF1, YRDC, YTHDC1, YWHAG, ZBTB11, ZBTB22, ZBTB4, ZBTB7B, ZC3H12C, ZC3H14, ZC3H15, ZC3H7B, ZCCHC9,
ZDHHC9, ZFP36L1, ZNF142, ZNF207, ZNF35, ZNF407, ZNF451, ZNF496, ZNF592, ZNF609, ZNF629, ZNF664, ZSWIM8, ZYX

Targets supported by qCLASH (1):
SLC35F5
